# MAP3K1 (mitogen-activated protein kinase kinase kinase 1)

Organism: Homo sapiens
Source: KEA3, STRING library
Content: functional partners from STRING

Associated proteins (1817):
HBEGF, KERA, RIT2, FMO3, KEAP1, STMP1, GRHPR, MAPK4, MYO1D, ARF6, CCM2L, MYO5B, AKT1, CALM1, ACTN2, ITPR1, SSH1, ARL5B, PDE11A, PPM1K, USP25, PDE4A, YME1L1, RAB31, EPHB4,
CCR10, PPP1R7, GATA4, LRRIQ4, MAPK13, DUSP28, PTPN7, MAP3K9, TLR2, CCL21, RRAD, SENP6, HIPK4, UBE2S, PIDD1, CCNA1, TBK1, AKT3, ATM, RHOQ, STK38, LCN2, RASGEF1B, GNAT1, JAG1,
UBE2G1, FLRT1, LRRC3B, ZNF394, TET2, PTPRK, CAPSL, USP9X, RIN1, IL1A, PLEK, COBLL1, CTNNB1, LRRC3, FADD, CDK15, EFHB, LRIG2, ARF1, PGM1, SH2B3, CCDC157, PDE5A, EFNB1, SMURF1,
CRKL, HNF4A, MYO16, EGF, CDKN2AIP, KIF15, CDKN1A, IKBKG, TLR5, ATP7B, FMN2, CTLA4, TNIP2, HUWE1, STAT2, RGS4, PPM1E, KSR2, PPP3CA, MAP2K4, CIB4, NET1, NFKBIB, GPD1, CASP9,
TAB1, ECM2, MYH7B, LTA, CUL1, HRAS, TNIK, PIK3C3, SEPTIN2, USP6, RAP2A, SMAD5, MAP2K3, HMGB3, RNF43, RAD17, TNS3, RHOBTB1, E2F1, MAPK9, KIF18A, PRP4K, DROSHA, NRG1, CSRNP3,
KRAS, RSPO1, RIT1, TPBGL, RAD18, DMXL1, ARL1, ARL9, RIPK1, AQP10, CHAD, MED6, TAX1BP1, CUL3, KMT2A, PPP3CC, ARL5C, ITSN1, TEAD2, TPM3, PTCH1, LRRC53, YWHAQ, MYO5A, SETD2,
RAD51C, EDN1, DBNL, AGTR1, SPHK1, RAB5A, FMOD, H2AX, ASPM, TGM6, LGR4, PIK3C2A, ARL6, INF2, LRIG3, GSK3B, BRAF, SNX10, GNB3, LRCH1, PHIP, IPMK, USP41P, LRCH4, SOX9,
CDK1, UBE2O, BAALC, POLR2A, CYP19A1, ADCK1, BOLA2, LMOD1, RHOBTB3, OGT, MYO1E, RALGPS1, UBC, NR2C2, CEBPB, UBE2D2, TSC2, SHANK2, PPM1A, MAP3K5, ESPL1, DUSP3, ARHGAP4, LRRC58, RAB14,
GEM, AKAP11, ZFP36L1, TBC1D9, HAS2, CDK14, RALY, CCN2, TBC1D2, PPP1CC, RERG, STX6, RASA2, LCP2, UGDH, BCL2L11, RAB24, GNAT3, MRE11, CHP1, MAP4K1, CSF1, MOV10, LAPTM4B, LRRN2,
ARAF, NRK, FLII, RNF135, SLC2A8, ISLR2, DDX60, ERN1, KCNH8, GNAS, NFKB1, MYO9B, TANK, SGIP1, RHOU, RERGL, LRFN5, PODN, RAB42, PDE9A, PRKAR1B, DAAM1, DAAM2, ISLR, CDK18,
ARL11, MYO10, FOXL2, ACYP1, PLK4, CAMSAP1, SETD7, ACVR1C, SMYD3, RAP1A, POLR1A, PPP6C, SGSM1, TCF7L2, KIF4A, TPM2, LRCH2, SPAG4, ACSBG1, MYH14, PAK1, EPN1, TOLLIP, DRC3, CDIPT,
TBC1D3, ZNF687, ATRX, ITGAV, AGL, PARP1, NEDD8, SUV39H1, SLC45A2, IFIH1, TIAM2, MAP3K14, ARL4A, GNAI3, ARR3, TNFAIP3, ECSIT, RASGRP4, WSCD1, TGFBR2, CD28, TESC, UBE2C, LRRC66, H3-7,
TERT, RASIP1, RAD23B, DUSP1, GBA1, FASLG, PIK3CA, RHOBTB2, WWTR1, MICA, MDK, RAB4A, BRMS1, AQP3, RAB39B, REM1, TOX2, CT55, LRRC37A2, TNPO1, LRRC37A, SOD2, FOXO1, EDA2R, MED23,
NFATC3, PPARG, LRFN2, MRAS, MYO5C, PGR, PLD6, DRG1, MYO7A, BIRC8, SF3B3, LRRC2, CREM, LAMTOR2, DNAJB1, LYL1, ARHGEF4, TBC1D8, UBE2A, TBC1D9B, ITGB3, CCNB2, UBE2Z, SETD9, TBC1D10B,
PAX2, RASGRP3, USP7, RND1, KREMEN1, TBC1D3L, PDE10A, RHEBL1, CTCF, HDAC8, TRAP1, IL18R1, CDC37L1, UBE2V1, RAB2B, STK24, SELE, CLK4, TPM4, IL6, HFM1, PDE6C, NIM1K, RGN, TNS4,
THEMIS2, ARL5A, DSCR8, LILRA5, EZH1, RALB, LRRC56, PDE7A, ZYX, MAP4K4, LRRC7, MYO1C, GNAI2, SEPTIN1, IQGAP1, ARID2, MYO3A, ANXA5, KMT5A, PPM1B, IRAK2, ZFP36, LRRC1, PMAIP1, TNFRSF1B,
DAPK1, CNPPD1, MYH10, BTNL8, DUSP9, TMEM47, NOS1, TPTE, PREX2, TRAF1, KIF3B, DUSP10, C4BPA, INSR, CCNB3, EIF6, BACE1, SLC25A6, PTPRR, PDCD6IP, TBC1D28, PDE3A, TCIM, PRKCD, HSPA6,
KIF11, DNAJC27, KIF1C, CDC14A, TAOK1, MYH11, SRD5A2, KIF27, GNRH1, GADD45A, FCSK, DDB1, YWHAZ, DAXX, PAK4, CRK, PKN3, TIFA, TNFRSF4, DMRT1, RASL10B, DECR1, PPM1L, APAF1, MYH9,
SMYD1, PPP2R5D, ADGRA2, UBE2L6, PDP1, SCRIB, ACTN3, LHB, JUNB, MYO1G, HSPA2, TOX, UBTFL1, SGSM3, LILRA4, PPP2R2B, CCDC154, MAPK8IP2, MAP2K7, SHOC2, ITPKB, DUSP18, COL4A3, GPN2, VAV1,
FYN, CHP2, PATL1, GNAO1, MECOM, KIF2B, NFKBIL1, TBC1D13, BMP15, ATP5F1B, CDC37, PARP4, DIABLO, EZH2, UBR5, NSD1, MAP3K6, LRRC61, RASGRP1, LRG1, MAST1, NRAS, DNAAF1, PPP2R2A, DYRK4,
SKIL, MAP2K5, PTGS2, TGFB1, DYRK1B, YWHAB, IL1B, UBE2K, HSPA4, TLR10, SNCA, PPP5C, WDFY2, CASP2, MAP3K4, INPP4B, ASPN, MAPK7, CTSA, KIF20B, IRAK1, TBC1D3D, YWHAE, PPTC7, DUSP8,
CCNI, TUBGCP6, FMO2, CDH1, PIK3C2G, STARD13, RTN4R, AXIN1, CFP, TGFBR3, RIGI, LRRC17, CDK4, SHC1, CXCL10, GNA15, RASGRP2, MYH1, DIRAS1, LRIT3, ACTN4, TBC1D15, MFHAS1, TEAD1, SELP,
PTPRD, PIK3IP1, MYH7, STX8, LYPLAL1, FBF1, NF1, CXCR4, RHOT1, TIAM1, LRRC8D, WNK2, ADGRA1, MYO7B, MAPK12, DNAJC6, DCAF7, ITGA6, GRIPAP1, TPTE2, DICER1, TLR6, KIF4B, MYH2, GNRHR,
HIPK1, TNFRSF10A, PLK3, TBC1D16, FKBP5, MAPK3, LRRC10, TBC1D14, ANAPC10, RMND5B, IGF1R, ITPR3, PRKAR1A, EGR3, LRRC39, TXNRD1, NDUFAF1, HDAC10, LRCH3, PSEN1, BIRC2, NYX, PIK3CB, KMT2C, SPTLC2,
SLC25A5, RNF168, MYH3, SOS1, ARL15, PUM1, USP34, AICDA, FYRD1, TSKU, NQO1, TRAF3IP2, PTPRZ1, TNPO2, BIRC3, MAP2K6, MOB2, ZNF365, TICAM2, DNMBP, CCL27, MAPKAP1, CPLANE2, SOAT1, PLK1,
CCNB1, CDKN2A, PRKDC, LRRC4B, COMT, TBC1D3H, XRCC3, HSPA9, IL1R1, IFNGR1, RALGDS, PPP3R1, RNF7, HDAC7, NR5A1, AMHR2, CASP1, SRRM5, ICAM1, TOX4, NOD2, RHOA, CD82, RHOG, NUP54,
DUSP5, UBE2D4, ERO1A, SOS2, PIK3R1, ACKR4, CHADL, FOXO3, MAPK6, HDAC3, TNFSF10, HMG20A, MAPK14, SRD5A1, LRRTM2, CCNJL, ZNF217, CDK16, RAB5B, TBC1D3B, LRRC8E, NOP56, LRRC3C, PUM2, DNAJA2,
BIRC5, GAB2, NOTCH1, CPVL, RAC1, CAMK4, LRIG1, CRP, RASGRF1, KIF5C, ZNFX1, MYC, SCAF8, LGALS4, FAM13A, LYN, PALB2, GNB1, IQGAP2, MAP2K1, UBE2T, STYXL1, TNS2, CYP1B1, CSF2,
PTPN1, USP47, PPP4C, HDAC2, LRRCC1, TBC1D10A, GPHRB, RHPN1, UBE2B, PLAU, TNFRSF1A, SMURF2, KLF2, RHOF, SPRY3, SLC44A2, TXN, ARF3, MAP3K13, RRAGA, MAD2L1, DCST2, GNAL, CARD11, SETMAR,
KIF9, MMP1, TFAM, PEX12, UBE2E3, LINGO1, KIF1B, FAM162A, RIBC2, RAB17, CLIP4, GP1BB, GNAZ, LRGUK, LRTM2, IHH, HSPA8, NFATC1, SLC2A12, KIF3C, CAT, SMTNL1, ZKSCAN1, SKP1, LRRC19,
PSMA5, DUSP16, MAPK8IP3, RFC3, BABAM1, CENPE, SOWAHA, STXBP4, SPTLC3, CDK5, KIF7, DCUN1D4, RASL11A, YWHAH, PRKCE, CYCS, ABL1, LAT, GSTM1, DSTN, UBE2V2, LRRC69, SEPTIN5, PI3, ERBIN,
LRRC40, DUSP26, RXFP1, RIPK2, ORC1, GCK, CDK17, TRADD, CSTF2T, RNASEL, HIF1A, KDM5C, WT1, MAP3K2, SPAG9, KIF24, TLR4, CD40LG, HSPB3, LRRC8C, EEF1A1, VPS45, PRELP, AMH, IVL,
NFAT5, TNFRSF10B, DGAT1, NSD3, RAB12, ARL4C, KSR1, STMN2, DIRAS2, NCF1, TBC1D3K, IGF1, AQP9, JUND, SP1, RAD51, TRIM23, MEMO1, HSPB1, YAP1, FLRT3, SMC6, ADD3, HMGB4, ZXDA,
DUSP2, CREBBP, BIRC6, ERC1, ARID1A, SETDB2, VASN, CDC42, ZMYND15, DCTN4, TBC1D21, ARL8B, EHBP1L1, CREB1, ALPK2, VAV2, FOSL1, TPBG, RPS6KA1, PIM2, USP6NL, MYO15A, KIF6, GNAI1, TMEM250,
PAK3, LRRC26, RAB39A, SRGAP3, PYGO2, TPM1, PGS1, ARL17A, BCKDK, MOV10L1, KIF21A, BMPR1A, PATL2, KIF16B, FMO1, JUN, RAF1, MAPK8IP1, HSP90B1, FMO6P, GPHRA, TBC1D8B, SENP1, LRRK2, TRIL,
TPK1, SOAT2, JAK1, PTPN5, MAPK11, NUCLEOLIN, DCN, MAP3K8, USP28, FMO5, CYP1A1, PTHLH, MYH4, HNRNPA1, PTPA, CFL2, ZCCHC2, ALK, CCNI2, HSPD1, RXFP2, DNAL1, PRKCZ, MAP3K10, CTAG1B,
EP300, PTK6, JKAMP, PTX3, GNB4, NAIP, STYXL2, PTPN23, CDC7, DCUN1D2, CLIP1, TFPT, VRK1, SLIT3, USP40, MAVS, GDI2, LRRC23, RHPN2, HSPB2, TBC1D12, NEK10, MRPS30, PEX10, GLI2,
MYO1B, SRPK3, CDKN3, CCND3, PKN2, HAS1, ARRB2, GRM8, EHBP1, SETDB1, AFG3L2, MYH15, KIF18B, SUN5, SNRPA1, KREMEN2, RABGAP1, TRIB3, SUN3, DNAJA3, FCHO2, LRIT2, FMN1, SMARCD1, TCF20,
NCOA3, PP2D1, MAGI3, AREL1, GRID2IP, BUB1B-PAK6, LIG4, TP53BP1, IL17A, PPP5D1P, HUNK, DIS3, CLK1, SUCLG1, PDE6A, LRRD1, TBPL1, CCNP, PAK2, STAT1, MYO9A, STYX, USP18, LRFN4, CHEK2,
GLRX, KMT2D, BRCA2, PHF11, RAC2, TNS1, SLC45A3, ITSN2, TSSK2, PPP1CA, LILRA1, UBE2U, USP10, LGR5, NGF, CCND2, CHM, LRTM1, KIF5B, HIPK2, PIM3, CD86, CBX2, PDE4B, OMD,
LRRC4, TRIM5, ANKLE1, EPYC, APOE, TBC1D25, S100B, AURKB, UBE2J1, CDC14B, RIPK4, PPM1D, RNF31, HNRNPD, RALA, HDAC5, EGR1, GRAP2, MSANTD1, PRAME, SMAD3, LRRC70, VHL, CAMK1, LRRTM3,
HSD17B3, ACVR1, UBA1, TEN1-CDK3, ZFP36L2, RACK1, HNRNPM, PRKCH, PXN, NOP53, ADGRB3, HSPA1L, ACTN1, PHLPP2, HECTD3, MAPK15, IQCB1, EXOC2, FCMR, SLC30A2, CD40, AKT2, EPM2A, ESR1, CSNK1A1L,
PTPN20, DNAJA1, BTK, MAMLD1, PPP2CA, UBE2E1, DNAAF11, RB1CC1, MEF2A, LTBR, MYO3B, LIMK1, RASL11B, RPTOR, NCF4, ILKAP, RAI1, LRRC57, KIF17, PDE3B, RAP2B, ESYT2, SDAD1, MOB3A, TEAD3,
HERC3, TBC1D2B, RHOV, PNPLA8, IL10, ZFPM2, LNPEP, GNB5, MRPL44, ARRB1, PMS2, MAF, RHOC, IKBKE, WDR59, CGA, RPS6KB1, FOXP3, HACE1, ADGRL3, PTPN22, CLK2, PIK3R4, TLR7, LCK,
GUCY1B1, SMC4, SLIT2, LRRC49, INS, PRKAA2, KIFC3, TBC1D5, PKN1, RELA, PPP3R2, KIF5A, WNT4, CCNG1, CCNC, HSP90AA1, FLNB, LRRC32, WWOX, FOSB, CDC25A, TSSK6, RASL12, RAC3, LRRC15,
SMAD7, KDM6A, DHH, ARID1B, TRAF4, EPPK1, MOB3C, CTAG1A, NFKBIA, MTOR, CCND1, ATF3, ATP7A, SSH2, LEF1, DUSP15, RRAS2, SNAI2, PPM1F, MALT1, ATF2, HHAT, HELZ2, NFKBIE, BAG4,
SRPK1, IP6K1, BGN, APBB1, SH3RF1, HMG20B, MAPKAPK2, MYH8, CIB1, DDX60L, MSH2, YWHAG, RTN4RL1, MBP, TAOK2, PAFAH1B1, AQP7, ARL14, ZNF703, HMGB2, SMYD4, ERBB2, SMYD2, TLR3, UBE3A,
UHMK1, AR, CSNK1D, HBS1L, TNFSF11, XRRA1, ANKRD16, FOXA1, LRRN1, HMMR, SFN, RASD2, USP24, LSP1, CLOCK, CHD7, RAB25, ARL10, SCN10A, PDE12, PPP2R5C, SH3PXD2B, INTS2, SLC45A1, RNF125,
GLRX5, PREX1, FGF10, SLC25A3, ANAPC1, LRRC8A, ZSWIM1, ANKRD55, UBXN7, PHLPP1, RABGAP1L, PSMC6, CXCL8, DMXL2, LINGO4, DUSP23, CTU1, TEAD4, GALK1, LRRTM4, AFF2, IFNG, CDKN1B, PRKAR2A, BCL3,
IGSF10, BRMS1L, ARL3, CDC27, PDP2, GNA13, PODNL1, RAB11A, ARHGEF37, PLK2, TRIM25, TRRAP, GRTP1, RAP1B, RHOD, ARL6IP5, RND2, NLRP11, MAP3K11, DDX49, SEPTIN7, OPTC, CTAG2, RAB22A, MAP3K12,
PAX5, HMGB1, PI4KA, KIF21B, SHH, MAP4K3, HSP90AB1, EIF2S1, SPATA13, HDAC9, GNA14, RASGRF2, CEP97, CDC6, WNT5A, TBL1XR1, PPP4R3A, SUN1, LRWD1, DMRT2, DYRK1A, TRAF3, RNF146, MAPK1, RSU1,
LRRC38, KIF1A, CFL1, USF1, RAD51B, PAK5, LRRK1, EFHD2, RASAL2, HDAC1, LRFN3, HSPA5, CASP10, STUB1, HSPA1A, DUSP12, RAB11B, DIXDC1, CCNE2, SMG1, SYK, PRMT5, KIF26B, MELK, CAMK1D,
MYD88, PDE2A, PPP2R5B, KIF2C, TBX3, DUSP29, TGFBR1, FAS, MEF2C, MAPK10, PDK4, IRAK4, PTPN12, RHEB, PPP2CB, D2HGDH, CCNF, TBC1D10C, MEF2D, FOXRED2, ARHGAP27, DUSP7, G2E3, TSSK1B, ARL13B,
SRPK2, SRF, CCNO, SLC2A2, AURKA, CYP17A1, STKLD1, MYLK2, DIS3L, NSD2, CALM3, CCM2, ARL16, MDFIC, XPO1, RHOJ, IKBKB, MEF2B, SMC2, TRIB1, SGK3, LRRC52, CXCL12, FOS, HDAC6,
ECHDC1, LRRC9, BIRC7, ARHGEF9, RICTOR, PHF12, KIF25, PPP2R5A, PDE7B, GSK3A, RELB, KIF20A, GAPDH, FBXW7, KIF13A, TLR9, RAB5C, SOX4, DVL1, DIS3L2, STK38L, MAPKAPK5, DCUN1D1, NRROS, LRRC24,
NXPE4, NFATC2, RAPGEF1, MEN1, JADE1, PDK3, IRF1, CD180, EFHD1, KAT5, CPN2, ATF7, ODF2, OTUB1, MOCS2, TAB2, PPP1CB, MMP9, KIF26A, DNAJA4, PTPN2, VCL, MXRA5, RSPO3, PDE4D,
IL17RA, RBM3, SMAD2, EIF4B, BRIP1, CASP8, ALB, ZNF816, FADS1, ACSBG2, NCS1, TUBGCP3, EHMT2, CCR7, REM2, TBC1D29P, BRCA1, FMNL1, TBC1D26, EHMT1, RASA1, PRKCQ, LRSAM1, KIF19, TLR1,
STARD9, CYLD, LRRC8B, GALK2, UBE2L3, SRRM1, ATP2A3, MAP4K2, PTPN11, PTPRG, PPM1G, FN1, CAPS2, GNB2, CASP7, TOX3, SH3PXD2A, LRRC20, LRRC46, MYO1F, LRFN1, ARF5, OTUD5, DYRK2, PDE6B,
STX10, VAV3, LRRTM1, AKAP12, DLAT, KIF12, KCNJ11, DTX1, DUSP14, RASD1, KIF23, ASXL1, GNA12, MAD1L1, HSPH1, CHML, CHUK, LRRIQ1, ELP3, MAP3K3, GPD1L, RAB2A, ZMIZ1, RPS27A, MAP2K2,
MOB3B, PLCG1, ELOA2, VIM, MAP3K20, GNAT2, PTPRC, CNBD2, LRRN3, ADCY9, CHD1, GSTP1, KAT2B, AXIN2, SMYD5, FGF2, CDK13, OGN, DRC5, AGO2, TRAPPC8, GAK, TNFRSF9, ACVR1B, MKKS,
JAK2, CSNK2B, FANCA, SETBP1, CRTC1, CCNG2, DYRK3, HNRNPL, GP9, MYH6, LRRC10B, PRDM1, UBE2E2, APP, TBC1D17, PSTPIP1, PITPNB, NOD1, LRR1, RHOT2, CCDC170, PLD1, RRAS, SSH3, FLNA,
ADGRA3, SLC2A6, SAG, STK11, TNFSF13B, MAP4K5, SPEN, UBE2I, DIRAS3, ROCK1, LRRC28, CCNA2, PITPNA, HDAC4, WWC3, INHBB, LGR6, LRRC4C, COX11, DVL2, KIF3A, TRIB2, RND3, CDK2, MYO1A,
MYO6, ACTG1, SETD1A, LRRN4, CDK6, ERAS, MOB1B, FRAT1, SLC4A7, C2orf81, ATR, FAM120A, RABL2B, PRKAA1, PDK1, SETD1B, PPEF1, PSTPIP2, TRAF2, CD27, TNF, TRAF6, GAS7, ARHGEF5, FOSL2,
APPL2, SOD1, SGSM2, UBE2N, IFNB1, MYO18A, MAP3K7, NFKB2, LRRC18, PPM1N, A1BG-AS1, FMO4, CSTF2, SEPTIN4, SUV39H2, FGFR2, IRS1, LUM, NR0B1, RADIL, TRAF5, RHOB, XIAP, CDC20, TBC1D3F,
PDK2, VSIR, IQGAP3, KIFC2, MOB1A, PI4KB, PTPDC1, MYH13, ARHGEF28, POLR3A, PDE4C, KIF2A, TSSK3, IP6K2, ARF4, RFC4, CLK3, CDC34, HDAC11, SLC2A10, SLC67A1, TP53, TMEM163, ZBTB46, SMARCA4,
ARL8A, FBXW4, GRB2, ASH1L, DAPP1, PERP, SLC45A4, IL2, PPEF2, FZR1, SRC, SENP7, KIF14, NOTCH2, AKAP6, PIK3C2B, ELP1, IGFALS, CSNK1A1, PLK5, NXPE2, PBRM1, LSM1, FAM47A, SCT,
LRRC43, CNTRL, PIK3CD, PRDX6, DKK2, OMG, FCGR1BP, FUNDC2, IFT25, NCOR1, DYNC2I2, MYO18B, ITCH, PPP2R5E, KIFC1, GP5, IL4, FCGR2B, RBCK1, LRRC59, VEGFA, PPP3CB, EDAR, ZHX2, RAD23A,
HIPK3, NOS3, APLNR, MSH6, CDC20B, ZNF670, PLEKHH3, GRB14, MYO19, ARL17B, UBE2D1, ARHGEF3, EGR2, PHF7, GP1BA, PASK, SYNGAP1, NLRX1, UBE2R2, CAPS, DUSP19, RETSAT, SPP1, DUSP13B, LINGO3,
PLCG2, GLRX3, RS1, RAB4B, FZD7, MCL1, STAT3, HELZ, CDC42EP5, CDK3, IP6K3, LRMDA, TBC1D3G, REL, LRRC55, NQO2, DUSP21, PIK3CG, IRAK3, NR4A1, NFE2L2, NGFR, FGF9, MIER3, TNFRSF8,
RTN4RL2, GATA3, KIF22, MAPK8, HAS3, DUSP6, WSCD2, TNP1, MCF2, LINGO2, LRRIQ3, FHDC1, DRG2, SUN2, RASL10A, EDARADD, GDI1, PRKAR2B, RHOH, TRIP12, CFLAR, HPGDS, ARL4D, PHF6, WDTC1,
TRAF3IP3, STK40, CDKN2B, APEX1, PLD2, IRF3, LRRC37A3, SMAD4, TSSK4, CCL2, UBE2D3, ZNF346, TICAM1, BOLA2B, DUSP4, NEDD8-MDP1, SPG7, CA2, VCAM1, TMTC3, EGFR, TRAF7, UBTF, SCIN, UBE2W,
SYNE1, USP48, GNAQ, BAK1, RAB20, RAP2C, NCOR2, LRIT1, RNF187, SHANK1, ARHGEF38, ACKR2, KIF13B, CDK8, TBC1D30, CCNE1, POLE, KMT2B, DUSP22, RALGPS2, CASP3, ITPKC, LRRC63, PIM1, FCHO1,
GNA11, RPS6KA3, SLIT1, TAB3, TLR8, MYO1H, NMRK1, LRRC30, RABL2A, MDM2, PTEN, BCL2L1, PTPN18, BCL10, BARD1, SLC2A13, TIRAP
